Organism: Xenopus tropicalis
Source: Alliance of Genome Resources disease annotations
Evidence codes: IEA electronic annotation

Associated genes (122):
- LOC116410509 (natural cytotoxicity triggering receptor 3-like): marker via orthology, IEA based on NCR3 (Hsa)
- cxcl9 (C-X-C motif chemokine ligand 9): marker via orthology, IEA based on CXCL10 (Hsa)
- cxcl10 (C-X-C motif chemokine ligand 10): marker via orthology, IEA based on CXCL10 (Hsa)
- mbl2 (mannose binding lectin 2): implicated via orthology, IEA based on MBL2 (Hsa)
- cd274 (CD274 molecule): marker via orthology, IEA based on CD274 (Hsa)
- apcs.2 (amyloid P component, serum, gene 2): implicated via orthology, IEA based on CRP (Hsa)
- LOC101734074 (interferon lambda-3): implicated via orthology, IEA based on IFNL3 (Hsa), IFNL4 (Hsa); IEA based on IFNL4 (Hsa); IEA based on IFNL1 (Hsa), IFNL3 (Hsa), IFNL4 (Hsa) | marker via orthology, IEA based on IFNL1 (Hsa), IFNL4 (Hsa); IEA based on IFNL1 (Hsa)
- prf1.2 (perforin 1 gene 2): marker via orthology, IEA based on PRF1 (Hsa)
- aurka (aurora kinase A): marker via orthology, IEA based on AURKA (Hsa)
- dmbt1l (deleted in malignant brain tumors 1 protein like): marker via orthology, IEA based on CD163 (Hsa)
- LOC116410508 (uncharacterized LOC116410508): marker via orthology, IEA based on NCR3 (Hsa)
- gpt (glutamic-pyruvate transaminase (alanine aminotransferase)): marker via orthology, IEA based on GPT (Hsa)
- LOC116410450 (cytochrome P450 2D20-like): implicated via orthology, IEA based on CYP2D6 (Hsa)
- nfkbia (NFKB inhibitor alpha): implicated via orthology, IEA based on NFKBIA (Hsa)
- f2 (coagulation factor II, thrombin): marker via orthology, IEA based on F2 (Hsa)
- ace (angiotensin I converting enzyme): implicated via orthology, IEA based on ACE (Hsa) | marker via orthology, IEA based on ACE (Hsa), Ace (Rno)
- clec4ml (C-type lectin domain family 4 member M like): implicated via orthology, IEA based on CD209 (Hsa); IEA based on CLEC4M (Hsa)
- LOC100490602 (natural cytotoxicity triggering receptor 3): marker via orthology, IEA based on NCR3 (Hsa)
- ifnl3 (interferon lambda 3 gene 1): implicated via orthology, IEA based on IFNL3 (Hsa); IEA based on IFNL1 (Hsa), IFNL3 (Hsa) | marker via orthology, IEA based on IFNL1 (Hsa)
- foxp3 (forkhead box P3): marker via orthology, IEA based on FOXP3 (Hsa)
- myc (MYC proto-oncogene, bHLH transcription factor): marker via orthology, IEA based on MYC (Hsa)
- LOC100329164 (interferon lambda3): implicated via orthology, IEA based on IFNL1 (Hsa) | marker via orthology, IEA based on IFNL1 (Hsa)
- LOC100493140 (perforin-1): marker via orthology, IEA based on PRF1 (Hsa)
- LOC101730829 (deoxynucleoside triphosphate triphosphohydrolase SAMHD1-like): implicated via orthology, IEA based on SAMHD1 (Hsa)
- tert (telomerase reverse transcriptase): marker via orthology, IEA based on TERT (Hsa)
- irf9 (interferon regulatory factor 9): marker via orthology, IEA based on IRF9 (Hsa)
- grap2 (GRB2 related adaptor protein 2): implicated via orthology, IEA based on GRAP2 (Hsa)
- il1b (interleukin 1 beta): marker via orthology, IEA based on IL1B (Hsa)
- tnfrsf1a (TNF receptor superfamily member 1A): marker via orthology, IEA based on TNFRSF1A (Hsa)
- mx1 (MX dynamin-like GTPase 1): implicated via orthology, IEA based on MX1 (Hsa) | marker via orthology, IEA based on Mx1 (Rno)
- cpt1a (carnitine palmitoyltransferase 1A): marker via orthology, IEA based on CPT1A (Hsa)
- LOC116408033 (interferon omega-1-like): marker via orthology, IEA based on IFNA2 (Hsa)
- LOC100496716 (interleukin-18): marker via orthology, IEA based on IL18 (Hsa) | implicated via orthology, IEA based on IL18 (Hsa)
- ptx3 (pentraxin 3): marker via orthology, IEA based on PTX3 (Hsa)
- LOC105946938 (interleukin-1 beta-like): marker via orthology, IEA based on IL1B (Hsa)
- xrcc1 (X-ray repair complementing defective repair in Chinese hamster cells 1): implicated via orthology, IEA based on XRCC1 (Hsa)
- samhd1 (SAM domain and HD domain 1): implicated via orthology, IEA based on SAMHD1 (Hsa)
- ggt1 (gamma-glutamyltransferase 1): marker via orthology, IEA based on GGT1 (Hsa)
- apoa1 (apolipoprotein A-I): marker via orthology, IEA based on APOA1 (Hsa)
- il6 (interleukin 6): implicated via orthology, IEA based on IL6 (Hsa)
- gstm1 (glutathione S-transferase mu 1): implicated via orthology, IEA based on GSTM1 (Hsa)
- xilr2 (Ig-like receptor 2): implicated via orthology, IEA based on KIR3DS1 (Hsa)
- ifnl3.4 (interferon lambda 3 gene 4): marker via orthology, IEA based on IFNL1 (Hsa) | implicated via orthology, IEA based on IFNL3 (Hsa); IEA based on IFNL1 (Hsa), IFNL3 (Hsa)
- cxcl8b.2 (C-X-C motif chemokine ligand 8b gene 2): marker via orthology, IEA based on CXCL8 (Hsa)
- ctla4 (cytotoxic T-lymphocyte associated protein 4): implicated via orthology, IEA based on CTLA4 (Hsa)
- ifnar1 (interferon alpha and beta receptor subunit 1): implicated via orthology, IEA based on IFNAR1 (Hsa)
- LOC116410504 (natural cytotoxicity triggering receptor 3-like): marker via orthology, IEA based on NCR3 (Hsa)
- LOC116410507 (natural cytotoxicity triggering receptor 3-like): marker via orthology, IEA based on NCR3 (Hsa)
- LOC100496615 (sialic acid-binding lectin): marker via orthology, IEA based on ANG (Hsa)
- stat3 (signal transducer and activator of transcription 3 gene 1): marker via orthology, IEA based on STAT3 (Hsa)
- apoe (apolipoprotein E): implicated via orthology, IEA based on APOE (Hsa)
- clec6a (asialoglycoprotein receptor 1-like): implicated via orthology, IEA based on CLEC4M (Hsa)
- slc6a4 (solute carrier family 6 (neurotransmitter transporter), member 4): implicated via orthology, IEA based on SLC6A4 (Hsa)
- LOC100495518 (cytochrome P450 2D17): implicated via orthology, IEA based on CYP2D6 (Hsa)
- krt18 (keratin 18, type I, gene 1): marker via orthology, IEA based on KRT18 (Hsa)
- tnf (tumor necrosis factor): marker via orthology, IEA based on TNF (Hsa)
- abca1 (ATP binding cassette subfamily A member 1): implicated via orthology, IEA based on ABCA1 (Hsa)
- stat3.2 (signal transducer and activator of transcription 3, gene 2): marker via orthology, IEA based on STAT3 (Hsa)
- XB5769266 (uncharacterized XB5769266): implicated via orthology, IEA based on CYP2D6 (Hsa)
- mpl (MPL proto-oncogene, thrombopoietin receptor): marker via orthology, IEA based on MPL (Hsa)
- tlr3 (toll like receptor 3): implicated via orthology, IEA based on TLR3 (Hsa) | marker via orthology, IEA based on TLR3 (Hsa)
- smad4 (SMAD family member 4): marker via orthology, IEA based on SMAD4 (Hsa)
- ldlr (low density lipoprotein receptor): implicated via orthology, IEA based on LDLR (Hsa)
- gstt1 (glutathione S-transferase theta 1): implicated via orthology, IEA based on GSTT1 (Hsa)
- lgals3 (lectin, galactoside-binding, soluble, 3): marker via orthology, IEA based on LGALS3 (Hsa)
- apcs.3 (amyloid P component, serum gene 1): implicated via orthology, IEA based on CRP (Hsa)
- ccl5 (chemokine (C-C motif) ligand 5): implicated via orthology, IEA based on CCL5 (Hsa)
- mhc2-dab (major histocompatibility complex, class II, DA beta): marker via orthology, IEA based on HLA-DPB1 (Hsa) | implicated via orthology, IEA based on HLA-DQB1 (Hsa), HLA-DRB1 (Hsa); IEA based on HLA-DPB1 (Hsa)
- il10 (interleukin 10): implicated via orthology, IEA based on IL10 (Hsa) | marker via orthology, IEA based on IL10 (Hsa)
- prf1 (perforin 1): marker via orthology, IEA based on PRF1 (Hsa)
- ncr3 (natural cytotoxicity triggering receptor 3): marker via orthology, IEA based on NCR3 (Hsa)
- alb (albumin): implicated via orthology, IEA based on AFP (Hsa)
- nfkb1 (nuclear factor of kappa light polypeptide gene enhancer in B-cells 1): implicated via orthology, IEA based on NFKB1 (Hsa)
- tlr9 (toll like receptor 9): marker via orthology, IEA based on TLR9 (Hsa) | implicated via orthology, IEA based on TLR9 (Hsa)
- mhc2-daa (major histocompatibility complex, class II, DA alpha): marker via orthology, IEA based on HLA-DQA1 (Hsa) | implicated via orthology, IEA based on HLA-DQA1 (Hsa); IEA based on HLA-DPA1 (Hsa), HLA-DQA1 (Hsa)
- mhc1-uaa (major histocompatibility complex, class I, UA alpha chain): implicated via orthology, IEA based on HLA-G (Hsa)
- stat1 (signal transducer and activator of transcription 1): marker via orthology, IEA based on STAT1 (Hsa)
- zc3h12a (zinc finger CCCH-type containing 12A): marker via orthology, IEA based on ZC3H12A (Hsa)
- slc11a1 (solute carrier family 11 member 1): implicated via orthology, IEA based on SLC11A1 (Hsa)
- pdcd1 (programmed cell death 1): implicated via orthology, IEA based on PDCD1 (Hsa)
- cldn1 (claudin 1): marker via orthology, IEA based on CLDN1 (Hsa), Cldn1 (Rno) | implicated via orthology, IEA based on CLDN1 (Hsa)
- gpt2 (glutamic-pyruvate transaminase (alanine aminotransferase) 2): marker via orthology, IEA based on GPT2 (Hsa)
- il12b (interleukin 12B): implicated via orthology, IEA based on IL12B (Hsa)
- ppara (peroxisome proliferator activated receptor alpha): marker via orthology, IEA based on PPARA (Hsa), Ppara (Rno)
- MGC147231 (uncharacterized protein MGC147231): marker via orthology, IEA based on NCR3 (Hsa)
- cxcl2 (C-X-C motif chemokine ligand 2): marker via orthology, IEA based on CXCL8 (Hsa)
- usp18 (ubiquitin specific peptidase 18): marker via orthology, IEA based on USP18 (Hsa)
- lepr (leptin receptor): marker via orthology, IEA based on LEPR (Hsa)
- il18 (interleukin 18 gene 1): marker via orthology, IEA based on IL18 (Hsa) | implicated via orthology, IEA based on IL18 (Hsa)
- krt8 (keratin 8, gene 1): marker via orthology, IEA based on KRT8 (Hsa)
- LOC116407927 (deoxynucleoside triphosphate triphosphohydrolase SAMHD1-like): implicated via orthology, IEA based on SAMHD1 (Hsa)
- mhc1-uca (major histocompatibility complex, class 1, UC alpha chain): implicated via orthology, IEA based on HLA-G (Hsa)
- lep (leptin): marker via orthology, IEA based on LEP (Hsa), Lep (Rno)
- vdr (vitamin D receptor): implicated via orthology, IEA based on VDR (Hsa)
- abcb11.2 (ATP binding cassette subfamily B member 11, gene 2): implicated via orthology, IEA based on ABCB11 (Hsa)
- ifng (interferon gamma): marker via orthology, IEA based on IFNG (Hsa)
- igf2 (insulin like growth factor 2): implicated via orthology, IEA based on IGF2 (Hsa)
- crp.1 (C-reactive protein, pentraxin-related, gene 1): implicated via orthology, IEA based on CRP (Hsa)
- stat2 (signal transducer and activator of transcription 2): marker via orthology, IEA based on STAT2 (Hsa)
- aicda (activation-induced cytidine deaminase): marker via orthology, IEA based on AICDA (Hsa)
- LOC116410505 (natural cytotoxicity triggering receptor 3-like): marker via orthology, IEA based on NCR3 (Hsa)
- LOC100495359 (cytochrome P450 2D15): implicated via orthology, IEA based on CYP2D6 (Hsa)
- LOC101734966 (interferon lambda-3): implicated via orthology, IEA based on IFNL1 (Hsa) | marker via orthology, IEA based on IFNL1 (Hsa)
- LOC101732506 (perforin-1): marker via orthology, IEA based on PRF1 (Hsa)
- crp.2 (C-reactive protein, pentraxin-related, gene 2): implicated via orthology, IEA based on CRP (Hsa)
- LOC100493300 (perforin-1): marker via orthology, IEA based on PRF1 (Hsa)
- itpa (inosine triphosphatase): implicated via orthology, IEA based on ITPA (Hsa)
- cxcl8a.2 (C-X-C motif chemokine ligand 8a gene 2): marker via orthology, IEA based on CXCL8 (Hsa)
- xilr1 (Ig-like receptor 1): marker via orthology, IEA based on NCR1 (Hsa); IEA based on KIR3DL1 (Hsa) | implicated via orthology, IEA based on KIR3DS1 (Hsa); IEA based on KIR3DL1 (Hsa), KIR3DS1 (Hsa)
- cyp27b1 (cytochrome P450 family 27 subfamily B member 1): implicated via orthology, IEA based on CYP27B1 (Hsa)
- LOC101731511 (cytochrome P450 2D6): implicated via orthology, IEA based on CYP2D6 (Hsa)
- LOC100494106 (cytochrome P450 2D20): implicated via orthology, IEA based on CYP2D6 (Hsa)
- cxcl8a (C-X-C motif chemokine ligand 8a gene 1): marker via orthology, IEA based on CXCL8 (Hsa)
- LOC100489487 (perforin-1): marker via orthology, IEA based on PRF1 (Hsa)
- ccnd1 (cyclin D1): marker via orthology, IEA based on CCND1 (Hsa)
- ccnd2 (cyclin D2): marker via orthology, IEA based on CCND2 (Hsa)
- XB5857568 (provisional ortholog of apolipoprotein A1): marker via orthology, IEA based on APOA1 (Hsa)
- XB5802829 (amphinase-4-like): marker via orthology, IEA based on ANG (Hsa)
- irf5 (interferon regulatory factor 5): marker via orthology, IEA based on IRF5 (Hsa)
- adar (adenosine deaminase, RNA-specific): implicated via orthology, IEA based on ADAR (Hsa)
- adipoq (adiponectin, C1Q and collagen domain containing): marker via orthology, IEA based on ADIPOQ (Hsa)
- ccr2 (chemokine (C-C motif) receptor 2): implicated via orthology, IEA based on CCR5 (Hsa)

Disease: hepatitis C
A viral hepatitis that results in inflammation located in liver, has material basis in hepatitis C virus (Hepacivirus hominis), which is transmitted by blood from an infected person enters the body of an uninfected person. The infection has symptom fever, has symptom fatigue, has symptom loss of appetite, has symptom nausea, has symptom vomiting, has symptom abdominal pain, has symptom clay-colored bowel movements, has symptom joint pain, and has symptom jaundice.
Identifier: DOID:1883
Synonyms: hepatitis C infection; hepatitis nonA nonB; NANBH; parenterally transmitted non A, non B hepatitis; parenterally-transmitted viral hepatitis, non-A, non-B; PT-NANBH
Parent terms: is a Human Viral Hepatitis; is a Flaviviridae Infections
